Organism: Mus musculus
Source: miEAA, miRWalk GO mature

microRNAs (19):
mmu-let-7b-5p mmu-mir-100 mmu-miR-101a-3p mmu-miR-149-5p mmu-miR-15a-5p mmu-miR-17-5p mmu-miR-18a-5p mmu-miR-19b-3p mmu-miR-205-5p mmu-miR-20a-5p mmu-miR-214-3p mmu-miR-216a-5p mmu-miR-217-5p mmu-miR-21a-5p mmu-miR-324-3p mmu-miR-486a-5p mmu-miR-541-5p mmu-miR-709 mmu-miR-9-5p

microRNA set: GO0045792 negative regulation of cell size
